mmu-miR-32-5p
Mus musculus, DIANA-TarBase v9

Targets supported by HITS-CLIP (676):
Ash1l, Nsd3, Ints6l, Cnot6, Ldlrap1, Atp7a, Eef2, Wasf2, Ddx17, Plaa, Nipbl, 1810055G02Rik, Eya1, Rbm47, Slc25a3, Apbb1ip, Mybbp1a, Hbp1, Fem1b, Bak1, Nrp2, Runx1, Syne3, Ddx24, Ero1a,
Psmb1, Usp8, Pds5a, Fhip2a, Lyst, Tnf, Cacna1a, Clint1, Rere, Ugp2, Erbin, Cmtm4, Tasor2, Ms4a7, Trappc10, Ifih1, Gpt, Pafah1b1, Tcp1, Vps13a, Pcnp, Atf7, Secisbp2l, Manba, Map3k2,
Nsd1, Tgfbr1, Usp7, Topors, Tmem245, Larp1, Arpc2, Zhx1, Dnajc1, Ctdspl2, Ms4a6b, Krt6a, Arrb1, Yme1l1, Ccnd2, Abcd3, Vps13b, Iqgap2, Rbm4, Lpar6, Pnisr, Ttyh3, Ywhab, Zfp597, G3bp2,
Stap1, Itgb1, Orc3, Copb1, Sestd1, Ddx3y, Nfat5, Cask, Cdc42, Sar1a, Nup98, Rabggtb, Gnb1, Ndufa5, Itga4, Ifnar1, Dctn3, Cbfb, Wwp2, Rab14, Fkbp15, C1qa, Ep300, Arhgap26, Hipk3,
Pdia3, Sh3glb1, Atp2a2, Bmp2k, Kpna4, Mat2a, Dram2, Thoc1, Fth1, Virma, Cep170, Tent5a, Klf6, Dyrk1a, Kansl1, Glipr1, Cd47, Bcl2l11, Cdk19, Kmt2c, Eif4g2, Krit1, Nfkbid, Ell2, Msn,
Kif5b, Gm49339, Zfp207, Col4a1, Gatad2a, Peli1, Tfdp1, Gfpt1, Greb1l, Jmjd1c, Slc6a6, Ddx3x, Mllt10, Ptger4, Cdkal1, Zfp275, Ap1g1, Actr2, St8sia4, Rsrc2, Atp5f1b, Adam9, Snx18, Lrrcc1, Rchy1,
Mast2, Gna12, Bcl6, Abraxas2, Cggbp1, Tpp2, Casd1, Mapk1ip1, Mxi1, Arl4c, Rpl22, Atad2b, Necap1, Fam117b, Vps13c, Cnot6l, Ap1s2, Fam133b, Cic, Zdhhc5, Calcrl, Bicd2, Ncoa6, Rac2, Prpf8,
Ccdc71l, Nsf, Wdr1, Foxn2, Cd44, Rev1, Nfxl1, Ints2, Pak2, Ubfd1, Cdkn1a, Rpl13, Nfic, Ctnnd1, Arhgap30, Ly6a, Ube4b, Tns3, Rlf, Rock2, Brd2, Tube1, Baz2b, Fam91a1, Itgb2,
Zfp281, Zmym2, Pum1, Nadk, Srprb, Brcc3, Ptafr, Dram1, Npc1, Lmnb1, Lats1, Gas2l3, Noct, Wasl, Tcf4, Grn, Nf1, Ctnnb1, Slx4, Tex2, Smox, Cdt1, 2510009E07Rik, Fubp1, Rad21,
Chd7, Pdxdc1, Uba5, Calm2, Itm2b, Itpripl2, Sdhc, Pgam5, Setd2, Top1, Slc25a32, Ifit3, Nol9, Blmh, Vat1, Slfn5, Cd2ap, Apbb2, BC005537, Rlim, Akap13, Stxbp3, Wnk1, Prkar1a, Etaa1,
Ddx5, Tet3, Zfp715, Atp1b3, Nampt, Atad5, Macf1, Stag2, Pbrm1, Qki, Xrn2, Xpo1, Fgd4, Slc12a6, Sh3bp2, Cd3e, Arhgap19, Clip1, Dynll2, Rassf2, Pepd, Hilpda, mt-Co1, Sumf2, Ankrd28,
Sdc3, Pcgf3, Ubr3, Mtdh, Lipg, Itgav, Rap2a, Atp6v1h, Lpl, Fnip2, Lactb2, Ccnt1, Trim30d, Herc2, Ergic2, Nktr, Gas7, Mpp1, Tor1aip1, Tle1, Irf2bpl, Rictor, Nid1, Prkab1, Spast,
Ctss, Cacul1, Zfp287, Plekho2, Arid1a, Ubr4, Coro2a, Zfp787, Rad54l2, Zfp335, Smad5, Usp37, Ociad1, Ptchd1, Cdk17, Bltp1, Ctsc, Arsk, Mbtps1, Cops2, Zfc3h1, Rab5c, Fbxo11, Madd, Ndufs1,
Rnf145, Cd200r1, Togaram1, Dmxl1, Ubr5, Plk2, Rsbn1, Plxnc1, Appl2, Top2b, Usp34, Osbpl8, Adcy7, Klf3, Socs6, Trib1, Setd5, Chmp5, Uvrag, Ppp3ca, Chd2, Usp19, Tent4a, Smarcad1, Hectd1,
Nup153, Son, Rhot1, Rnf38, Tra2b, Cdk13, Otud4, Gabpa, Sec63, Igf2r, Alg11, Malsu1, Mpeg1, Slc44a1, Zfp180, Srrt, Slc12a7, Kntc1, Eif5, Myh9, Tbk1, Phip, Il7r, Rbpj, Btaf1,
Mctp1, Kitl, Frrs1, Dusp4, Mettl16, Acap2, Tlr13, Ric1, Mdn1, Ctsb, Dbf4, Ercc4, Lonrf3, Aff1, 4930453N24Rik, Alg10, Asap1, Igf2bp3, Peak1, Tubb3, Slc44a2, Trmt13, Lsp1, Maged1, Smim15,
AW554918, Usp14, Znfx1, Sdcbp, Map3k8, Rgs19, Gm49368, Tram2, Tln1, Smg1, Hcfc2, Samd8, Smarca5, Capn15, Foxo4, Wdr36, Cav1, Nt5c2, Pdcl, Ubap2l, Rnf141, Evi2a, Tm9sf3, Dock4, Dhx36,
Eea1, Ube2f, Hnrnpa2b1, Tasor, Prpf40a, Pde4dip, Sertad3, Rab10, Tmem50b, Pcyt1a, Tlk1, Fmr1, Tpm4, Mapk14, Atxn7l1, Agrn, Med13, Igf1, Pla2g15, Nckap1l, Orc6, Gla, Celf2, Uhmk1, Gpr137b,
Edem1, Rnasel, Inpp4a, Gsk3b, Ncoa2, Jun, Birc6, Dnajc5, Fnip1, Ube2d1, Srsf10, Hnrnpu, Acox3, Lhfpl2, Bach1, Luzp1, Mdfic, Pitpna, Spred1, Atm, Elf2, Rap1b, Epas1, Ythdc1, Arid2,
Nbeal1, Wdfy3, Spag9, Pdxk, Cadm1, Bltp3a, Vim, Hspd1, Dync1li2, Rbm27, Trps1, Ppp4r1, Metrnl, Smchd1, Ccnd3, Huwe1, Lmbrd2, Cmtr1, Brd8, Taf4, Eif3k, Rnf213, Nlrp1b, Ago4, Usp47,
Creb1, Ufsp2, Zfp871, Akap12, Actn4, Lnpep, Lpgat1, Bdp1, Ppil4, Zcchc14, Phf6, Mylip, Caprin1, Rc3h1, Tgif1, Ipo7, Zmynd11, Cse1l, Gak, H3f3b, Rc3h2, Zfp652, Nfx1, Wdr26, Lair1,
Trim33, Vps54, Klf4, Igfbp4, Eloa, Fndc3b, Osbpl9, Hsp90ab1, Cdc42bpb, Tent4b, Mff, Anp32b, Tmem229a, Ldlr, Far1, Arfgef1, Mthfd1, Ibtk, Msl2, Eif5b, Rtn4, Mtpap, Apob, Maf, Ccdc88a,
Rps6ka3, Kpna3, Slc4a7, Sec22a, S100a4, Bltp2, Selenot, Kmt2b, Clock, Rnh1, H2-T24, Dync1h1, Usp33, Trim26, Nfya, Kcnk13, Uba1, Myo1c, C1galt1, Hnrnpk, Ppil2, Zfp609, Erap1, Ankfy1, Agfg1,
Paxip1, Usp42, Atg3, Ddi2, Lgr4, Zdhhc3, Dzip1, Pkd1, Bub3, Slk, Nup85, Stim1, Specc1, Asph, Chd9, Slc45a4, Lrp1, Aebp2, Maml3, Snx2, Cpeb2, Casz1, Ppip5k2, Psap, Kat6a,
Cltc, Usp45, Txnip, Lrrn4cl, Rnase4, Pip4p2, Gnaq, Nufip2, Dennd1b, Wdr82, Sbno1, Fhl3, Igip, Sec24b, Srrm1, Slc25a36, Vps41, Myo10, Parp11, G2e3, Ago2, Ncoa3, Wdr4, Pum2, Irf5,
Slc5a3, Lgals7, Exoc5, Ptpre, Calm3, Pcnx1, Mcm6, Cttnbp2nl, Azi2, Nolc1, Pmp22, Plec, Jade2, Wdfy4, Cluh, Fastkd3, Serinc1, Rreb1, Ppp2r5c, Luc7l3, Zfp654, Dlst, Fbxo33, Mysm1, Med15,
Ankrd13a, Pid1, Ino80d, Timm29, Tnpo1, Met, Pdlim5, Ythdf3, Rab11a, Srsf1, Cap1, Itga5, Ube4a, Tnrc6a, Dennd4b, Scaf8, Hapstr1, Crebbp, Pnp, Rbm26, Swap70, Arhgef2, Notch2, Dcp1a, Nsd2,
Rab3gap2

Targets supported by HITS-CLIP, qCLASH (4):
Slc38a2, Mak16, Atrx, Riok3

Targets supported by qCLASH (11):
9130401M01Rik, Atxn3, Btg2, Gatm, Hnrnpd, Hspa4, Ppp1r12c, Prob1, Tbl3, Tmem38b, Ubr1
